# ZNF585A (zinc finger protein 585A)

Organism: Homo sapiens
Source: ChEA3 tissue library, upper GI
Content: genes co-expressed with the factor in samples of this tissue

Co-expressed genes (300):
TMEM26, RPS27AP3, RP11-77G22.2, CH507-152C13.4, METTL15P3, RPL31P7, SPDYE4, EIF5A2P1, ZFRP1, RP11-192C21.1, RP11-319C21.1, RPL7AP15, GOLGA8UP, CTD-2375G15.1, TMEM205, CDKAL1, PCDHB6, TRIM60P16, RP11-758I14.3, OMD, CLHC1, THAP5P1, CD72, RP5-867C24.1, PRAMEF17,
ZNF773, PPCDC, AC011043.2, AC011841.1, CT62, ZDHHC24, RP1-146I3.1, RP11-55K22.2, PON1, SDF2, DPEP1, UCP3, PLA2G2A, RPL23AP77, ASRGL1, ATXN7L2, RABL3, MAGEA10, RP13-492C18.2, TUBGCP4, RP11-465I4.3, CPN2, RPL23AP15, ZNF816-ZNF321P, SPIN3,
AL356053.1, RRN3P1, RPL36A, TRMT5, MALRD1, IGSF5, NPM1P27, CC2D2A, SON, CCDC28B, ULK2, AQP11, CHIAP2, WDR83OS, POTEC, MRAP2, TUT4, BCO2, ANAPC10, RPL10P5, SLIRP, CTD-2186M15.1, PAX5, MPV17, IFI44L,
NLGN1, RP11-79D8.2, USE1, RPS8P10, YJU2B, GDF10, PHPT1, ZNF542P, RP11-983G14.3, DLC1, HTR3B, ARL17A, GFI1B, CFDP1, CEP162, ARL9, C8orf44, BET1, RPS25, TMEM216, IYD, AL513412.1, CTD-2554C21.2, IFT38, WDR17,
AK4P1, MGARP, GGTLC2, BOLA3, LRRC19, SNCAIP, TTC39B, HAL, ZNF962P, STK33P1, PRKAG2, AP000347.4, OAF, PDZRN3, ZNF326, CCDC144A, HSH2D, SLITRK6, TRIM5, PDCL, PHAF1, LEPROT, RPS16, TEX11, ZNF471,
PLD3, ZNF283, MORN4, KCNN3, MTCO1P25, PREX2, ARMH4, BRD8, RNMT, RP11-571F15.3, RPL39L, TUBGCP3, CEP128, NKAPL, ATP6V1F, OST4, RPL22P22, CNPY3, ZNF626, RP11-362F19.2, BRIX1, ANAPC15, AC104308.2, AC009977.1, HHLA1,
GJC2, ENOX1, NPC2, MMAB, TMBIM4, RP11-111H13.1, LSM7, RPSAP21, WDR25, ENPP1, GPALPP1, RP11-44D5.1, NDUFB6, PAAF1, PCDH9, KANK4, RHD, RP11-429A20.2, KIF16B, NT5C, POLR1C, UVSSA, TMEM68, UPB1, ADAMTS19,
RPL31P52, ALG14, HSP90AA4P, RP11-388B24.4, STEEP1, FRMPD2, CEP43, ZNF781, POU5F2, BMPR1B, PAPSS2, LINC03042, RP11-302B13.1, TTYH2, RPL30P14, PKD1P6, ZNF682, THBS2, ARL17B, TMEM39A, KIR3DX1, RP11-321N4.5, COL26A1, RP4-700A9.1, PCDHB13,
ZNF37BP, TMEM242, TAS2R18P, AP000619.5, AGO3, SNRNP27, FKBP7, CYYR1, EMILIN3, FHIP1B, RP3-522D1.2, PXMP2, ZNF667, RP11-162G10.1, TFPI, SLC25A36, PDSS1, TXNP3, ATP6V1E2, GALNT9, RP11-15G8.1, USP11, RPL23AP55, CTD-2083E4.5, LRRC17,
CATSPERT, RNF2, RP11-277B15.1, RPL13A, RUFY2, TPH2, PIH1D2, RP11-190G13.4, FSAF1, NPHP3, ZBTB8B, RPL37A, C1QTNF2, ZNF302, ZNF232, TLK2, ZNF594, RP11-1267H10.4, AMPD2, UQCRQ, CENPQ, SNW1, RP11-58K22.2, RP11-820K3.2, CBX3P3,
RP11-1074O12.1, ANKAR, RPS7P15, OR11A1, TMEM135, TMED11P, HSD17B11, CDKL5, ANAPC16, ERVMER34-1, LDHC, FAM24B, THEMIS, CATIP, C1orf162, MTRNR2L12, ZNF397, RP4-633I8.3, TRMT10C, POLN, ZSWIM7, RPL3P8, RPL35AP31, RP11-47G4.1, TBC1D29P,
RASA2, ATP6V1G1, RP11-40H20.5, ZNF493, RP11-115L11.1, IFNAR2, ZSCAN4, PRDM7, ARNT2, MTARC2, ZNF483, RP4-612C19.1, KRI1, EFNA4, CTD-2533K21.1, STK39, PHAX, SLC25A45, OPHN1, LSM8, CEP85L, RP4-728D4.3, EVA1B, CRYZ, ESR2
